# COPI-coated vesicle

Organism: Xenopus tropicalis
Source: Gene Ontology annotations
Aspect: cellular component
Evidence codes: IEA electronic annotation

A vesicle with a coat formed of the COPI coat complex proteins. COPI-coated vesicles are found associated with Golgi membranes at steady state, are involved in Golgi to endoplasmic reticulum (retrograde) vesicle transport, and possibly also in intra-Golgi transport.

Genes annotated directly: located in, IEA (4):
copa copg2 dipk2a vma22

Further genes annotated to more specific terms (11):
- copz2 (COPI coat complex subunit zeta 2)
- copz1 (COPI coat complex subunit zeta 1)
- kdelr2 (KDEL endoplasmic reticulum protein retention receptor 2)
- cope (COPI coat complex subunit epsilon)
- kdelr3 (KDEL endoplasmic reticulum protein retention receptor 3)
- copg1 (COPI coat complex subunit gamma 1)
- copb1 (COPI coat complex subunit beta 1)
- kdelr1 (KDEL endoplasmic reticulum protein retention receptor 1)
- arcn1 (archain 1)
- copb2 (COPI coat complex subunit beta 2)
- tmed7 (transmembrane p24 trafficking protein 7)

Identifier: GO:0030137
Parent terms: is a Golgi-associated vesicle; is a coated vesicle
Child terms with annotated genes: COPI-coated vesicle membrane (14)
